GO term: cell wall mannoprotein biosynthetic process
Species: Candida albicans SC5314
Database: Gene Ontology annotations
Description: The chemical reactions and pathways resulting in the formation of cell wall mannoproteins, any cell wall protein that contains covalently bound mannose residues.
Identifier: GO:0000032
Synonyms: cell wall mannoprotein anabolism; cell wall mannoprotein biosynthesis; cell wall mannoprotein formation; cell wall mannoprotein synthesis
Parent terms: is a cell wall glycoprotein biosynthetic process
Aspect: biological process
Evidence codes: IBA biological aspect of ancestor; IEA electronic annotation; IGI genetic interaction; IMP mutant phenotype; ISS sequence or structural similarity

Genes annotated directly (11):
- MNN45: acts upstream of or within, IMP PMID:15821124
- SRB1 (mannose-1-phosphate guanylyltransferase): acts upstream of or within, IGI with SGD:S000002213 PMID:9782489
- KTR4 (putative mannosyltransferase): acts upstream of or within, IGI with CGD:CAL0002037 PMID:20164191 | involved in, IBA
- MNT3 (Mnt3p): acts upstream of or within, IGI with CGD:CAL0002037 PMID:20164191 | involved in, IBA
- MNN4 (Mnn4p): acts upstream of or within, IMP PMID:15271989; ISS PMID:15271989
- KTR2 (mannosyltransferase): acts upstream of or within, IGI with CGD:CAL0001038, CGD:CAL0001958 PMID:20164191 | involved in, IBA
- OCH1 (Och1p): acts upstream of or within, IEA
- PMT1 (dolichyl-phosphate-mannose-protein mannosyltransferase): acts upstream of or within, IEA
- PMT4 (dolichyl-phosphate-mannose-protein mannosyltransferase): acts upstream of or within, IEA
- MNN10 (alpha-1,6-mannosyltransferase): acts upstream of or within, IMP PMID:27144456
- MNN9 (mannosyltransferase complex subunit): acts upstream of or within, IMP PMID:10601199; ISS PMID:10601199 | involved in, IBA

Genes annotated directly: involved in, IBA (5):
- ANP1 (Anp1p)
- CAALFM_C602940CA (uncharacterized protein)
- MNT2 (alpha-1,2-mannosyltransferase KRE2)
- MNT1 (alpha-1,2-mannosyltransferase KTR1)
- VAN1 (Van1p)
